portal vein thrombosis
Rattus norvegicus, Alliance of Genome Resources disease annotations

A hepatic vascular disease that is characterized by a blood clot that forms within the hepatic portal vein.

Identifier: DOID:11695
Parent terms: is a hepatic vascular disease; is a Venous Thrombosis
Evidence codes: IEA electronic annotation

Associated genes (4):
- Mthfr (methylenetetrahydrofolate reductase): implicated via orthology, IEA based on MTHFR (Hsa)
- Igf1r (insulin-like growth factor 1 receptor): implicated via orthology, IEA based on IGF1R (Hsa)
- F2 (coagulation factor II, thrombin): marker via orthology, IEA based on F2 (Hsa)
- Serpine1 (serpin family E member 1): implicated via orthology, IEA based on SERPINE1 (Hsa)
